Organism: Homo sapiens
Source: Harmonizome dataset TISSUES Curated Tissue Protein Expression Evidence Scores (part 1 of 3)
Set type: tissue
Association: protein-tissue associations by integrating evidence from manual literature curation
Measurement: association by literature curation

Genes (8538):
FCHO1, ZGPAT, NTN4, CAMSAP1, ARAP1, TMEM47, INPP5F, ARHGEF26, MAP3K10, ALX3, MGAT3, MAN2B2, TPGS2, GTF2A1L, KRTAP22-1, COQ3, CHRM3, TUBA1C, BGN, TMX2, NCAPH2, RBM19, NOC4L, SCAMP5, CHM,
SRI, ZNG1B, RFWD3, CSPP1, RCOR2, METTL22, FARSB, WDR83OS, MIR3187, FXN, SKIC3, WNT11, ZNF485, SCO1, KLC3, AKR1B1, CTXN3, TBC1D19, CRTAP, GABRR1, MT1F, CIT, MTHFD2, CFAP52, KIF3B,
ZMYM6, BCS1L, UBE2U, PLEKHH3, OMG, CRADD, FANCB, TFEC, ABHD6, ATP5F1A, GET3, PEX14, ZNF624, NBPF3, PDSS1, DYNC1I1, HSPBP1, AADAT, PLA2G4C, RLBP1, SERGEF, BOC, UROS, EFNA5, ZNF599,
AGL, PLPPR4, STK25, VAMP1, STK24, TBC1D25, SYF2, PRSS33, SEC22B, POC1A, MAN2A2, SLC10A3, KIFC2, ZBTB16, DISP3, WASL, PDE5A, CCDC167, TGFB2, ACVR2B, LIG4, AP4B1, TCEANC2, UCK1, CBLN1,
SYT9, TRIM6-TRIM34, DBN1, CNNM4, EXOC6B, LNPK, NME7, SMIM8, DCAF11, FGFR1, SFRP1, SLC39A10, HSPD1, ATOH8, MPPED1, FOXJ3, NCAPD3, WDPCP, PCDH17, SERTAD2, PNPLA2, FAM174B, RHBDL3, MSL2, PALM,
ATG16L1, ZBED4, COG1, ASTN1, CHPT1, NAPB, MT3, PPP1R13B, DOK1, GCOM1, FSD1, FAT2, DUSP10, MEX3D, USP36, CCNY, TTN, FSTL1, HNRNPH3, ATRAID, CEMP1, HNRNPUL1, SCGB3A1, PDLIM7, DTNBP1,
ZBTB2, ZNF384, SUGP2, TP53BP1, SMIM43, PRDX1, IFT22, NFIA, PROKR2, GEM, DCTN2, CHORDC1, KAZN, MAP7D2, PTTG1, CES1, KCTD20, BAZ2A, UBE2Q2, SORT1, SEC22C, WBP4, NKX2-2, CCNB2, RUVBL1,
TBC1D20, KCTD7, CALM1, TLN1, CERS1, ERI3, CPA5, FMOD, R3HDM1, GPR174, BACE1, GDNF, FBXW5, GSG1L, S100A1, EIF4E, FLII, DBNDD2, PLPP1, FCGRT, REV3L, SLX4, TTLL11, YOD1, OR10A5,
RERE, CDC42EP4, CCNI2, HAUS6, NECAB3, HNRNPC, PCDH20, NDOR1, GRIA4, VWA2, PLEKHG3, EGLN1, FGF20, SP4, ELMO1, PRR5L, LGI3, POC1B, ABCA4, CTCF, DNAJB5, RNF10, PROX1, MYNN, MEGF9,
RSPO3, BRI3, RILP, ATAT1, ZFR2, PANK1, F13A1, PPP2R2A, ITCH, NAE1, POGZ, EGFL6, GABARAP, CDH22, NAB1, TMEM54, SLC4A7, HACD2, TMOD2, ACAT2, ZCCHC12, KIF21B, ACBD7, APLP1, CDK6,
HSPB1, EIF3G, EIF5B, GLTP, SLC47A1, RAP1A, NTSR2, SNRPN, IFNAR1, HHIP, DOCK3, ZNF354A, RAP2A, MED29, LIMK1, APOA4, PTPRS, ZBED1, ZNF707, EMX2, RNF123, TAB1, TPM1, OLAH, VWC2,
STIP1, PYDC1, FOXP2, KTN1, CCDC88B, FAXC, ROCK1, HYAL4, TNIK, PRPS1, PTCD1, DHH, CSMD3, PYY, PPFIA2, GALNT11, LINGO2, STXBP5L, ARF3, ATP10A, ACIN1, AP3M2, ABCC8, NMT1, DCAF4,
ROM1, GDF5, B4GALNT4, RXRA, DVL1, HOMER2, NDUFC1, ZNF836, SLC1A4, STMN3, TMEM165, MAP1LC3A, DLX2, PLAG1, INTS6, TEX19, ATP2A2, DNAJB11, GMFB, CDK15, CCKBR, TMEM44, PPP3CA, MYH14, SCAMP1,
SLC15A2, MYEF2, CARHSP1, PDC, UQCR11, CACNA1I, EGFL7, RPS4X, DSTYK, PDIK1L, PLCD3, TBC1D2B, CENPN, DCTN4, ZAP70, HAS1, ADH4, RABGGTB, PLEKHA8, RAB40C, FMNL3, HSPB9, AHDC1, SCRN3, LRRC55,
CISD1, NUDT12, FUT8, E2F2, PPFIA3, SIGMAR1, SGSM3, PDE1B, CPE, PON1, KCNAB2, UBE2B, ZNF524, CATSPER2, SDHC, ADGRD1, DCAF1, RFC5, ADCYAP1R1, RSL24D1, WWC3, PRP4K, SEC24A, MICALL1, STOX1,
L3MBTL1, NLRP2, LRRK2, LDOC1, HPGDS, PCNP, GNB4, CDK13, SDHAF1, STX12, APLNR, MTERF1, TRPV2, ZNF507, RNF167, GLRA2, KCNIP2, LGR4, CD83, RPS6KA4, ZNF480, PCYT1B, ESX1, RPRD2, DAPL1,
ABTB2, NR4A2, AIP, CYYR1, THRAP3, GNAI1, EXTL2, PARP1, ETV4, TOB2, NCBP3, GUF1, DPH7, AGRN, FBLN7, KCTD14, SLC7A14, SASS6, ANAPC5, MGAT5B, ADARB1, CKAP5, SPIRE1, PDE1A, RBFOX2,
FADS1, LPAR1, AANAT, CNTN2, PCDHA1, SOX15, ENDOD1, DPYSL2, CTU2, MAU2, TLX2, SECISBP2, AMH, RHEBL1, GPR50, APBB2, ROBO4, SLC14A1, RAB32, TSEN34, NEUROG2, KRT13, GBX2, ZCCHC9, SH3PXD2A,
SLC1A1, ASAP1, RSPRY1, IL32, INTU, SMOX, INSM2, KIF5C, GTF3C5, USP16, AKAP8, MAML2, POLR2J, DPT, GNPAT, RAB15, RNF126, SLC27A6, ZNF525, EIF2B5, ARFGEF3, GRIA2, SNAP91, MFSD8, TVP23A,
TECPR2, MAP2, YAP1, ZNF776, GRPR, SPTBN5, MVB12B, LAMA4, TMEM59L, JMJD7-PLA2G4B, MED15, LRWD1, TGIF1, NMNAT3, RFXAP, SLC7A4, MAP3K8, CCDC28B, ZFP2, OR12D2, PEDS1-UBE2V1, MRPL43, TPH1, NEDD4, VPS26C,
TFEB, KIAA0319, ZNF500, DHRS11, SCGN, KANSL1L, RAB28, TMEM169, VSTM2A, HTR1F, AQP1, LIN7A, UBL3, PTCH1, MED4, ABHD17B, TBC1D32, PTPN3, RAB27A, EPB41L2, WBP2, CACNA1G, DNAJC13, EIF4E3, IER3IP1,
FRS3, CEP83, SYPL2, ODAD4, HS3ST4, RPS2, FGA, MAK16, PDZRN4, TRIM65, NDUFB9, EGFL8, AGO2, HBA2, ACOT11, SPG11, COG5, STXBP3, KLHDC1, DOLK, TPR, SLC8A1, SPOUT1, ZNF324B, DYRK1A,
MUM1, ZDHHC2, GDI2, NEFM, UPP2, SLC13A5, PNN, ATIC, SIAH3, FUNDC1, ZNF826P, PGS1, ZCCHC24, NFIB, HDAC4, DPPA2, IL1RAPL2, KCNA3, PLIN4, RPS18, TLR4, GABRB3, CREB3L2, EEA1, MTMR7,
SLC25A48, DBF4, TADA2B, ANTXR1, TMEM141, PYGO2, NSUN5P2, ZNF266, PEX7, RIPOR2, PISD, SLC23A2, ZFP37, MYORG, RMP64, SIGLEC10, GNRHR, ZNF792, EBAG9, EML1, RTCB, TPST1, TEKT3, NBPF11, CFAP91,
CALM3, RRAGD, RBM47, R3HCC1L, RPS18P12, TMEM39A, PLCB4, COLEC12, TMIE, DENND5B, BUB3, NUBP2, SORL1, KCNV2, AFF2, SLC60A1, NBEA, TRIM37, ASH2L, DHX40, SRCAP, ZNF563, CNKSR3, TSPAN16, SACM1L,
SCARB2, KDELR2, AFG1L, MTDH, SYT12, TBC1D4, B3GAT1, TBC1D12, ERMP1, BCL9L, ZNF771, JPT2, ASB16, PTPRK, SARAF, NID1, ARL2, ADRA1D, IQSEC2, NADSYN1, TXLNA, MIA2, SEMA3B, KAT7, RTP5,
ARF4, PLCG1, GPHRB, FMR1, FBXL5, LCN1, CSAD, OBSL1, NSUN5P1, NAP1L5, GRM3, TMEM219, CBR1, SAXO6, RPS6KL1, CHTF18, LHB, PAFAH1B3, NDC80, KCNH7, CACNA2D2, SEMA6B, OAS3, SAP18, CYP4X1,
CDK18, INPP4A, TMEM108, MSI1, NAA35, SLC6A17, OMD, TTYH2, SCAPER, STAU1, PHAX, ITGA6, PPM1N, SFXN5, DDX17, TXLNG, SLMAP, ADAM28, ITSN1, UBE2Z, APOBEC3A, ADNP, LMOD3, PDCD11, RTN4IP1,
SNX5, ZNF251, ETS2, ZNF684, POP4, NPHP4, HID1, KDM4B, ASIC2, HMGCLL1, RAB11FIP5, F11R, HAPLN2, COPS2, NXF2, VAMP2, BCKDHB, SMIM29, CLMN, DNAH5, CHST15, ZCCHC17, ZNF274, RIC3, SPDL1,
JAZF1, KIAA1586, CD81, MATR3, TPRKB, FIG4, LRRC47, ZMYM5, KCNJ6, TGFBR2, AK1, GRAP, RELT, RANBP3L, SLC4A3, RAP1GAP2, ZCCHC8, PITPNC1, PTGFRN, TDRP, DCDC2, TOMM20, TSPAN14, PADI6, WIZ,
PCDHA7, DBI, TSSK3, RNF168, NTAQ1, DNM1L, PCBP1, CALB1, PAAF1, DUSP26, TMEM242, SMURF1, RND3, PPP1R17, OBI1, ZNF839, PGAM5, CELF1, PCMT1, ADGRB1, HS1BP3, H2AZ1, PRLH, TOMM70, PPIA,
PRRT3, CALD1, ERBB4, KEL, SH3D19, ACTR10, MICU2, MED22, CLSTN1, PLEKHG4B, HAGH, C1QTNF4, HSD17B1, ACO2, CGB3, USP11, SESTD1, PGLS, ZNF846, TMEM214, FAM171A1, GPRASP3, CEP131, SNTB2, CLDN4,
DUSP16, FLI1, NUDT4, ULK3, SARS1, RSPH9, CAPS2, POLR2G, WDR93, ARHGAP22, BRD7, ZNF532, CAPN5, LEF1, PANX2, NOVA2, MFSD1, CNNM3, SPIN4, BFSP2, TPX2, ERCC6L2, SLC25A46, SLC25A34, CNN3,
SLC26A2, PPP6C, TEKT1, ARHGAP24, MLH3, DEPP1, PTOV1, RPS23, MRRF, SLC9A8, SORCS1, MEGF8, PRKCB, SLC38A6, HIGD1A, YWHAZ, ZC3H11A, OTOS, FCHO2, API5, SLC12A6, TTC8, RHOBTB1, KCTD18, TRAM1L1,
FSTL5, CLEC18A, SYT2, TEX13A, WSCD1, BOLL, ARL4D, ZNF512B, LMAN2, WWTR1, CLP1, IFT172, ZNF324, MARCHF2, MOGS, ATP6V0C, CLDN12, PRRC2B, ACAP2, PTPN23, SFI1, THOC5, CD99, PDRG1, SON,
MOV10L1, ENTPD7, NIFK, ERGIC3, PCF11, TMEM171, NSD3, DCAKD, RHOG, CHPF, TMEM222, MOB4, FNBP4, TNS4, ZNF660, RPS29, RABL6, MBD4, EEF1E1, PLXNA2, IFNGR1, C20orf141, MYO16, AKAP12, MAPK15,
RGS12, GABRE, DENND4B, SUSD5, CCDC8, CCDC174, RSPO4, FIP1L1, REEP1, DRC8, RAC3, IGFBP2, MAPK9, NXPH1, KMT2B, APC, RCC1, ALMS1, PRDM16, DUS4L, PMS2P10, SEMA4B, ULK2, FABP12, TEPSIN,
TUBA1A, CADM4, PDK2, SETX, NAF1, MFN2, CENPM, RFESD, FYTTD1, KCNJ10, EMC7, PIP5K1C, CYBRD1, ZNF761, FAIM2, NPAS1, STOML2, SEC24B, JMJD6, BTD, PIP5KL1, TVP23B, PPIP5K1, LMBR1L, CTDSPL2,
RIN1, ROGDI, ZNF662, SNCA, TXN, DRC4, TIMM8B, HLA-DRB3, VPS50, ALG6, RPL41, MAPKAP1, TEFM, GDI1, FBF1, MOSPD1, TF, MFSD11, HIPK1, RNF121, NPC2, HS6ST2, EOGT, ZNF74, SERPINF1,
IL15RA, CCNK, NRG2, NEDD9, ARL4A, CUL9, COX7B2, ERCC1, RHOT1, OTUD5, ZNF492, NXPH3, TBC1D22A, PPARA, PCLO, PCLAF, CHPF2, PACSIN2, RMI1, DNAJB1, HSD11B1, LCN15, COL22A1, CNDP2, CMTR1,
ZNF396, CES4A, TRIAP1, NEU4, SLC1A2, ZSWIM8, LEPROTL1, MAPK13, NOL9, PAPLN, ODF2L, ERLIN2, NCS1, AIFM3, CLEC18B, DSCC1, MCF2L2, MEF2B, TENM2, CDH11, CALN1, ITGB5, USP34, SSR2, ZNF658B,
TIMM9, LRRC57, ITIH5, DCAF5, NAT16, PDLIM4, CDK5RAP2, BAX, MTMR3, CBFA2T3, FBXL4, CRABP1, KLHL8, PAK1, BEND7, EFCAB6, WNT8B, BDP1, OS9, ZNF391, ZNF223, GNG5, HADHA, GPT2, ARIH1,
GIPC1, NUCKS1, SMARCA4, PRCD, HYCC2, RAB3C, OAS1, PIN4, MARS2, OPA1, CHRNA4, RASIP1, CAMKK1, TMTC1, CLNK, ZNF354B, ZNF606, MAP1A, GADL1, ZNF436, SCN4B, GABBR2, MAP3K6, NCOA6, INF2,
PTPN5, ITGA10, ACOT2, AHCYL2, PCDH9, OMA1, SLC25A43, CRHBP, VAC14, SLC6A9, NXF3, STMN1, DPYSL4, PBK, SHB, CHADL, ZMAT4, KIFBP, LDLR, TNRC18, NDUFB8, BLMH, ZHX2, DROSHA, KCNJ5,
DDX1, VPS16, UBR4, ZNF473, RPL15, CLASP1, TSKS, MCFD2, TRIM35, ANOS1, RTN4R, CPNE1, DNAJC10, CACNA1B, CYP27A1, TCEAL5, OSBPL5, MORC2, PLA2G6, SHC2, TAFA3, P2RY1, GNRH1, PGA3, PIKFYVE,
STX7, SIM2, ZNF426, CCT3, DNM1, VPS45, VRK3, DDX41, AP1S2, ATG16L2, APOE, GLT1D1, PLB1, SLC22A15, GBGT1, DOP1B, ARHGEF33, SCGB1D2, ACTR5, NFATC1, CALHM2, CTU1, ZNF600, DOCK6, ATAD2B,
KCNG1, CX3CL1, HEBP2, ADAMTS4, SLC12A7, HAUS3, CYP2J2, PCDHA13, CRHR2, KCNH8, ARHGAP32, DEFA6, PPP1R3F, SLC9A6, SLC5A10, SLC25A42, EIF3F, GFRA3, MMP24, EML4, ACP1, FXYD6, GATAD2A, PDE8B, RGMA,
KCNMB1, GPR148, CKMT1A, CCNA2, PRSS3, SFMBT2, GPR34, GMIP, CA14, RAP2B, GIGYF2, LRRC70, TTYH3, AHSG, ZGLP1, USP38, GALNT2, CHURC1, ALKBH8, APEX1, TBC1D10B, RINT1, ETV3, MFSD6, USP19,
MATN2, TTBK1, PRB4, PARVA, RNF114, SH2B1, TLE2, ERC1, KCNC2, DDB2, CRCP, PPP3R1, DDX25, PALS1, SNTG2, PPP1R10, HAS3, ZNF506, PAQR8, NOTCH2, CNBP, PTPN11, CDC16, IL34, ASB1,
SNHG28, LDAF1, RICTOR, ZFYVE9, ORMDL2, TMEM258, PDIA2, FARP2, BCL9, EIF3D, THRB, ZNF280D, CHCHD7, DCDC1, MARCKS, PSD, ARFGAP2, PPM1F, DIRAS2, GSTM5, CCNB1IP1, IQSEC3, TSHZ3, SERPINC1, PEX19,
CAPN2, GPR173, LYPD5, HNRNPA3, KRT14, ZNF652, TMEM132E, XKRX, MLANA, TOMM40, GNPDA1, NUDCD1, OPALIN, HTR6, HEMGN, MXI1, UGT2A1, RNASEH2A, CDC23, IRAK1BP1, NAXE, PHLDA1, ACOT13, UNC50, CREBBP,
SLCO4A1, CARNS1, H3C7, MYCT1, ACP7, RCBTB2, PELP1, OPCML, GLS2, PDZD7, ACTB, PHYHIPL, KLHDC8B, BRIX1, CAPN15, FKTN, ANXA6, CITED1, PAK3, UQCC1, RBM8A, CGA, H2BC21, NCMAP, ZRSR2,
SOX3, DNAH6, CYC1, SLC37A2, VPS18, ABCC1, PABPC1L2B, SLC9A5, VANGL2, ADIPOR2, YPEL4, TAF11, PSD4, ZBTB1, SLC25A1, VAPB, SULT1A3, RNF111, LARS1, RAB8B, ACER3, FEM1B, SH3GLB1, H4C15, USP4,
RPS6, ZXDB, UFSP1, PHYH, NME9, PRELID2, THEMIS2, APOLD1, GPR108, DLG3, HLA-B, TMEM26, FLRT3, PDP1, ZNF540, TRPC7, HCN1, MAOA, PHOSPHO2, SCARA3, GTF2H3, CDK19, PLCH2, LGALS14, KIF24,
SURF4, SAMD9, CBX3, ABCB6, GJC3, ITPRID2, ZNF155, EXOC5, GLIPR2, ELP3, ZNF528, ZNF445, PSMD13, SAA1, CROT, ZMYND19, L3MBTL3, NPY2R, PLXNC1, HMGXB3, SMARCC1, ANKRD13D, CDC42, DCAF13, TNFRSF19,
FBXO21, ABHD14A, FAIM, NIPAL3, SULF1, NODAL, PXMP4, MYLIP, RADIL, PARG, PTP4A1, SLC39A13, ZNF714, MRPL15, JPH3, MRPL13, SULF2, GAL3ST4, H3C2, B3GNT4, ST6GALNAC6, ARIH2, SPART, RUSC2, CXCL11,
SDCCAG8, MUL1, TMEM8B, NMRK1, PCDHGC3, MYT1, YWHAG, GPR139, SLC35D1, IVD, DIRAS1, CIMAP3, SUCLG2, ARHGAP21, TMEM135, ISYNA1, FAM171B, PRAG1, BANF1, GCC1, PNCK, PSMC5, DMRT1, PIGQ, FN1,
DELE1, RPL37, MAP2K5, DOCK4, ATF7IP, FETUB, NEURL1, IFT122, IDH3A, ZNF75D, ITPRIP, CHST10, PLEKHH1, TSPYL2, SLC27A3, MARCHF9, SLC25A12, VMA22, RGS16, IGHMBP2, RTRAF, CSTPP1, AGPAT3, PTMS, TTYH1,
LMNTD1, DIAPH1, ASAP3, ZNF711, TRNAU1AP, SH2B3, RCSD1, MRTFA, TBX6, EFCAB14, THRA, HADHB, CACNB3, SMNDC1, GRAMD4, ZDHHC5, MYO19, MIGA1, DMAC2L, ECI2, GTPBP10, RPL31, KAT8, ZNF160, MUSTN1,
CC2D1A, SRP19, NISCH, FOLR2, PID1, CPEB1, AXIN2, ZNF597, RBM7, CAMK2A, ST3GAL3, PNMA5, TCAF2, GP1BB, TMEM145, EMC1, DGCR6L, SCML1, SGK2, LHFPL6, POLR3G, INA, SYT15, GRIK5, SLC46A1,
TLE3, VTA1, LGALS7, CALCOCO2, PPP1R3C, KHDRBS3, MAP3K14, PIH1D1, SHROOM4, CHCHD2, VBP1, USP9Y, S100A5, ICOSLG, TECTB, CALCRL, NHLH1, RAD51, GRIN2D, DDRGK1, USP25, ALDOC, H4C4, PABPC1L2A, MRAS,
ZNF322, KLK15, CNPY4, FRAS1, N4BP3, CBARP, WDR13, H1-3, KRABD4, THY1, OPRK1, STK35, HELLS, CEP170B, AMER2, PGBD5, SOX18, MMD, FZD9, CHMP5, SDHD, STYK1, RNF38, PRODH, REEP5,
MTA1, UBE2D4, PRRC2C, H4C13, TWIST1, SLC47A2, DGKD, BOLA1, RNASEK, LDHC, CNOT6, POFUT3, MROH7, PITPNM2, ARMC9, EIF3L, CLDN5, ARSB, TOX2, SLC6A6, ASB12, KCNA6, HTR2A, CACNG3, AAK1,
FGF19, GPM6B, LIN52, HNRNPA2B1, ZNF713, MAPK11, OR13A1, CACNB4, SYNJ2, PRAF2, WIPF2, PDGFRA, NAPA, UCMA, HMGB1, TSLIG3A, SMDT1, MRPL27, TMPO, TSPO, UGT8, LOXL1, TAS2R5, AFAP1L2, NDP,
ATP8A2, GNAZ, PANK4, FAM170A, ELAC2, SERP2, TAS2R1, NAA20, GNG12, LARP1, A1BG, U2SURP, CREM, KPNA3, CABYR, ZNF19, PRPSAP2, ADAMTS3, GAN, ARL16, MBP, CEP72, GOLGA8A, EWSR1, PIK3IP1,
GRB10, TSEN54, EMSY, FER, FAM169A, PLPPR5, PHKG2, POMK, SLC19A3, TULP4, GABRG2, SLC35G1, NDUFA8, LRIG2, CCDC106, AMOTL2, BRDT, PPP1R15A, KCNT1, CRIPT, CYRIA, KHSRP, COMMD1, CTDNEP1, MARCKSL1,
FAM13A, PTGES3, HTRA3, PHF20, CCDC77, ODR4, SHISAL1, TSNAX, CSNK1G1, PNPLA5, OSBPL3, GANAB, GRM7, IPO9, RAB3A, ZNF385B, TGFBRAP1, RAB4A, SEMA7A, PDXP, FKBP15, MIR4315-1, ADGRV1, ACOT4, ZNF439,
KIF26B, IRGC, MOAP1, CYB561D1, ZNF513, ENTPD5, KCND2, P2RX5, PIAS2, ATOSB, HAAO, PRDX2, ZBTB8A, FKBP5, NMNAT2, CP, DHRS1, EHBP1, ACSS1, SUCO, SMUG1, HSPA4, TMEM178A, ADNP2, TTLL5,
ARHGDIB, CCDC40, UNC13C, ZNF510, NFAT5, CAB39, MINDY3, ZNF44, RABGAP1, IMMP2L, ADAD2, ENY2, MAP3K19, RIMKLB, PLXNB2, SLC24A3, HEPACAM, RGS11, OAZ1, GRN, OSCP1, GATA2, NRXN2, PPIE, SELENOI,
TRIM16L, CHST5, CNNM1, THEMIS, CCDC6, TDO2, EPN1, RNF157, PAK5, SIRAL2, SMC2, TUSC2, ERAP1, DYNC1LI1, HTR3A, PAXX, SETBP1, MAGT1, MARCHF6, SH3GL2, RNF148, NOSIP, RAX, GSX2, ELAVL4,
PLEKHA5, NNAT, IGSF9, S100A11, ZFC3H1, HTR3B, PARP9, SPAG9, ACVRL1, TBC1D21, OR5C1, GLRA3, KLK6, RDH11, CSMD2, CEP152, CALHM1, MCM9, CNOT1, TFPI2, CFAP95, APRT, GMDS, HYI, ZNF521,
LRRC59, CDC45, FLT3LG, CCZ1, ETF1, AP4M1, PLPP7, PLLP, HEPH, CRB2, HERC4, RPS6KC1, SEC23A, HTR4, PARVB, LEPR, SRR, TKTL1, GATAD1, ST3GAL5, GPR62, PRELID3A, RGS7BP, BAP1, RAB2A,
RBM24, RARA, CRABP2, CDH6, FANCI, ABI1, SHPK, JMJD1C, JAKMIP1, RAB8A, CHST12, CMTM5, RPS3A, GALR2, SPATS2L, ZNF250, ZNF709, SPHKAP, FBXW8, CNGA4, SGK1, NEK6, MXRA5, BRSK2, XIAP,
AIM2, EIF2B1, EFCAB3, ARID2, HMGCL, PELO, MICU1, AFAP1, LINC02210, AJAP1, IFRD2, GSPT2, IL10RB, TBCD, PREB, PRPF40A, LYRM7, KCNA4, SNX14, HBG2, CYP4F11, CKS1B, PDCD4, CAMKK2, MAK,
SYNJ1, USP46, BCLAF1, CRBN, RND1, ACHE, OR10J1, SNCB, HSD17B8, ERBIN, CYP26B1, MYH15, NKIRAS1, SERPINB2, ARHGAP19, PTDSS2, KCNQ5, RGS3, PRRG1, FRMPD2, OCIAD1, RPLP2, PM20D2, SNX2, H4C11,
SPPL2B, KIAA1191, KATNA1, RPH3A, SMARCA2, GABBR1, SUCLG1, G2E3, EIF4H, ZNF233, CHRM4, RPP30, FSTL4, RAB27B, TMEM266, RGPD6, SIAE, SLC32A1, TPRG1L, PPP1R3D, HAS2, NELL2, ZNF641, SLC25A39, KCNE5,
DDO, ABHD17AP1, RREB1, SBSPON, ZNF320, SYCE1, MBD3, SLC30A5, FAABTP, SSPN, ADCY2, CDCA3, IKBKG, KLF17, FGF11, NEK1, DDX23, CA11, CATIP, IL3RA, GLS, PPP1R9B, ARCN1, BCL2L13, HPS4,
DNAI2, NKAIN1, WSCD2, SP1, CANT1, DOCK5, FASTKD5, EVL, TMSB15A, NDRG1, MPP2, PCYOX1, FBXO44, ZNF273, NXPH4, NBN, INTS11, ZNF417, B3GAT3, KIF2B, CPLANE1, PAK4, TRIM13, UIMC1, MTNR1A,
PRSS22, BRINP3, CDC42BPA, SAMD9L, GCC2, LZTS2, ILF3, ZNF568, KCTD17, ADCY8, RCE1, HDAC9, TCN2, PHGDH, GCAT, GNG4, MED12L, RPS15, PTPN12, MMP16, CLUL1, NEO1, ZNF418, ASB8, RPL24,
TAF1, CCDC126, ANTXR2, MRPS18C, PDPK1, NAXD, ANKS1B, C14orf132, WDFY1, PIAS1, LMO7, ATG14, WHRN, PITX2, ARAP2, MAGEE1, MAP3K5, PPP1R1B, SEMA4G, GOLGA8DP, KITLG, HCN2, GSN, KEAP1, HOXD1,
BEST1, PRKAR2A, MTHFSD, SORCS2, NXF1, FLYWCH1, CTNNA1, NUMB, RAB3B, PPFIA4, NADK2, UBR3, FBXW7, GATAD2B, OLR1, TADA1, USP45, ARL5A, KRT72, TMPRSS9, PRPSAP1, HYLS1, CEP120, TRIO, SMG1,
USP21, PLEKHB1, ETFA, NDUFAF5, ZNF362, PLEKHG5, RHBG, HACE1, EIF4ENIF1, KHNYN, CNTNAP5, IFFO1, PRKAG2, TSPAN13, SLCO2B1, PDE6B, FSCN3, SLC18B1, PRPF38A, RPN1, SIN3B, MRI1, FAM133B, SPEF1, HCN4,
NEUROD2, PARP16, ING2, MGLL, RSPH1, TMEM63C, POU3F4, SRCIN1, HTATSF1, DNAH7, PARP11, GADD45B, OPTN, GABRB2, MRPS12, DPP7, KLF10, USP33, ELP5, DHX30, RC3H1, POLR3F, EXTL3, SNRK, SALL2,
DKK3, DOCK10, KATNAL1, MITF, PATL1, LDB1, PITPNM1, MTMR2, SYTL2, RNF19B, DND1, EZH2, CNOT3, MRPL52, TNFSF10, TPPP2, SLC17A6, SLC30A7, PSD3, STAP1, BLCAP, CNTNAP3B, PHLDA3, HSPA8, ORAI2,
PHPT1, EVC, SIRT5, LDLRAP1, GOLGA4, PLCD4, PTX3, PARP14, RSRC2, WFDC6, AFP, GRPEL1, DDHD2, RNF25, CACHD1, P2RX6, MTPAP, CYFIP2, MASP1, SGK3, FNIP1, PLD5, SPTAN1, COPS5, POLR3H,
SBDS, GLIPR1, ARPP19, GATC, COQ6, GNAQ, FBXL15, CLDN9, TYW1, IAH1, RGS17, RFX2, LRGUK, MAL2, KCNA2, PPP6R2, IL1RAP, TIAM2, ZNF234, PITPNA, TLE1, SPTLC3, UBE2D2, CAP2, GLDC,
IRX2-DT, NPY5R, MAGI2, ZMIZ1, PLSCR3, SLC35E4, APOC3, FLRT2, FBXO25, TSFM, MEPCE, IMMT, FMN2, PTGIS, OTUD6B, HS3ST5, GART, GAB1, HMGCR, ZNF460, NCKIPSD, ITGB8, RAB26, SLC18A1, ARHGDIA,
SEPTIN5, PHF21A, FNBP1, STX16, CNTN1, TNPO1, TRIM29, GLUD1, GPHN, SMAD9, ABCA5, ECPAS, CAPRIN2, LHPP, RND2, BAGE3, TET2, ACAT1, CYTH4, MGST1, SEL1L3, HIKESHI, ROPN1L, MIF, FLAD1,
EPS8L2, SNRPD3, POU3F2, FASTKD4, ZNF419, TMEM43, DMPK, F8, KIF17, RPL35, SNAPIN, KBTBD8, FKRP, MDH1B, IFITM3, PDZD2, NYAP1, DFFB, NEMF, RCHY1, OR2L2, MSMO1, SDHA, DAB2IP, SGTA,
TYW3, USP12, H3C3, PCID2, ZMYM2, ARFRP1, ACTR8, ERO1B, CAMK4, MSS51, SCAMP3, TONSL, TUBB2B, RPL7L1, C2CD5, UBE2L3, PPP2R1B, UPK3B, SMARCB1, DHX38, MAT2B, SPTSSA, ZNF691, PLAT, HCRTR1,
ADH1B, DNAAF19, GRAMD2B, PALLD, EMC10, ZFP28, NME1, ZNF653, UHRF2, ZNF611, UBQLN4, PRSS23, YAF2, PSMB1, ARNT2, PMP2, HILPDA, DLG2, TNXB, NEURL2, SLC5A5, CDON, ZBTB34, SCYL1, HBS1L,
NDUFS7, ERMARD, ZFYVE28, SCN3A, SDCBP, SETD1B, VSIG10L, DEPDC5, ZKSCAN7, ALX4, ATRN, KLHL9, NSUN4, CEP44, SNX3, GEN1, PIRT, SCHIP1, INPP5J, DAZAP2, EMX1, TSC2, CYP7B1, AARSD1, PGA4,
DENND1B, MAF1, CNST, MACF1, ITPKA, RFX4, YARS1, RAB17, NEK8, ADCY1, TMEM232, GSS, NDUFS1, TXNDC12, THBD, ZNF793, DYNC2I2, DGKA, SPIN2A, LYSET, IGSF9B, SLC6A11, GPR153, EEF1A2, CERCAM,
TEN1, ILK, CELA1, HDAC5, ITLN2, TMEM179, HYKK, RPL4, DNAJB7, ZNF704, MTHFD1, SLC26A4, USP18, PLP1, SHROOM1, CLUH, CDIP1, MFAP3L, EPOR, COIL, MTUS2, TAF5L, VPS52, MDN1, MYO5A,
LMO3, B4GALT3, PUM1, ATP5PB, PHB1, KCTD3, SEC31A, EPHA8, CLCC1, STRIP1, FUS, TEKT5, GRIP2, LIMD1, LSM11, PCSK1N, ARL13B, ANKH, PKIB, GTSE1, GLCE, CEP170, NECAB1, NAT10, BRINP2,
PCDHB15, AEBP1, DPM2, VN1R1, SSX2IP, RIOK1, NKRF, POLD2, FUT1, MYRF, ARHGAP29, CINP, AP1AR, EPRS1, PAK6, NPEPL1, EYA3, SPHK2, RNF103, ZBTB10, PODN, CYP46A1, FXR2, GPSM1, ASB3,
DGKZ, PFN1, TAFA4, SSH3, CEP95, PSMC2, MYOC, TNC, JTB, BBOX1, FAM110B, DYNC1I2, B3GNT5, ZCCHC2, CAPN10, SLC35E2B, MAPRE2, EFHD2, KCNK2, TNRC6C, MSRB2, AQR, SP140L, NPLOC4, TAF1B,
MYOF, NTSR1, TMCC1, NPAS4, GFI1B, GRM8, NDUFV1, DRD3, ZNF764, BAIAP3, TRUB2, NHLH2, ADGRA1, TRPM3, CHST2, HRH3, MRPS22, HDHD2, FRMD6, TREM2, ARHGAP35, TMED2, FER1L4, SLC25A29, PARK7,
NECTIN3, FYB1, ATF1, CYBB, HERC6, MYO10, VMA12, TIMD4, HARS2, TRMT112, RWDD3, HYDIN, VSIG8, CDC40, ADM, MACIR, DCTN6, ZBTB8B, PHF20L1, NECAP1, NARS2, EFCAB11, CD320, HNRNPH2, RAVER2,
KIF13A, AP1S1, GCNT3, MEF2A, SLC35D3, SLC13A3, CCDC92, TMEM9, FARS2, ANO8, MPDZ, BMAL1, FSCN1, CNN1, RABGGTA, ZNF440, ERAS, MAX, ACLY, DGCR8, TMEM14A, GPR107, OGFOD1, RRAS2, SGIP1,
ATP5F1E, LMO2, AAGAB, KANSL1, CSRP1, FN3K, IRAG2, PEX10, GOT1, IGSF11, GNAL, EIF4A3, L1CAM, NUP62, PIAS4, HCFC1, KCNS2, CCNA1, CACNG8, PSMD6, GNG10, CADM3, SEPTIN9, TMSB4X, NDST3,
PIGK, GRHL1, GRIPAP1, IGFBP6, MOSPD2, LIMS2, THOP1, FAXDC2, RNF212, UBOX5, ZNF674, POC5, VWA8, RAB39B, EPG5, PTPN7, DCTN3, BLTP2, ROBO1, NFIC, ZNF488, FKBP6, SLC10A4, PDHX, SYT11,
ASCC1, CDK10, PRCC, PPIL3, TMEFF2, TOX4, CPLX1, PHF24, GPC4, SOX12, RBM48, TARDBP, CTNNAL1, LMNB2, CD14, CTXN2, HDAC10, PLXNA4, SNCAIP, PKD1L2, SERPINI1, TENM4, GPR12, PLXDC1, SKP2,
DVL3, RAB43, GPR61, DUSP1, PI4KAP2, POU2F3, TANGO6, DIDO1, HNRNPM, ESYT1, FMO5, P4HB, HSPB8, UFD1, ABCG1, IGSF1, KIF21A, RO60, EIF3J, ARFGEF1, NFKBIE, CDR2, PLD1, HECTD2, QARS,
TARS1, ARSF, TMEM200A, TMEM209, WDR36, PEX26, GASK1A, ARHGAP23, LYN, APOO, VEGFC, DKK1, FAM81B, SEMA4F, ZNG1A, FGB, ADH1A, CMSS1, SLC18A3, DRC11, ZNF655, FAM120C, BTBD1, GIT1, POLR2C,
ELFN2, HPS5, SLC35E3, TMCO4, FTO, SHTN1, R3HCC1, GTF2B, ZNF569, PRKCH, MAP9, DHX35, SEZ6L2, AASDHPPT, GPR68, FRMPD1, OLIG2, VPS29, FGF5, PAPSS1, GRAMD2A, OTOR, FAM107A, EIF5, MOXD1,
COX17, OGA, MAP3K3, APLP2, DEAF1, GRIN2A, ENPP2, TIGD6, IFT80, PTPRE, HGF, PRKRA, KIZ, GPR83, DNAAF11, BCL2L2, TESK2, FAM162A, SRSF10, RBBP5, VSIG4, RBM10, AHCYL1, MCTS1, GPX2,
SARDH, CCNJ, RCAN2, RAB11FIP4, EEF1B2, ABHD5, BIRC6, ZNF593, SGPL1, SIAH1, KIAA0513, FZR1, SLC16A4, SLC25A21, FXYD1, KDM6B, BCAS3, C2, PIGG, NALCN, EEF1D, RGL1, SNRPB2, CAPZB, PPIL1,
CORO7, SS18L1, ABLIM2, PCNX2, TAC3, CDKN2C, USP1, PCDHB18P, ZNF610, EBF2, ANKRD37, TSPAN10, UBE2A, VDAC1, TMED5, GLO1, SLC35B1, ATP13A1, WDR62, ASPDH, S100A10, HAUS4, MTREX, RNF214, SLC25A11,
PRKAR1B, CRHR1, SEPTIN7, PRICKLE1, GUCA1A, MS4A15, BTN2A1, NRXN3, CLDND1, CACNA1E, PTTG3P, CCL13, RERG, LARGE2, FAM120B, MFRP, POLR2L, PRKCQ, ABCA2, GATM, KAT2A, CMKLR2, CAMTA2, IL20RB, TMEM102,
AFG2A, FBXO2, NSUN3, ZDHHC22, NT5C2, FAM194C, ARID1B, STMN4, RAB30, FGGY, SPIN1, EPPIN, SEC61G, AKAP8L, NMU, CBFA2T2, CIAO2A, RDX, PIP5K1B, STAM, CGAS, FOCAD, NHERF2, GLIS2, ATXN7L3,
HOMEZ, CIZ1, PEG3, DDX3X, PPCS, CLVS1, ADO, AHSA2P, PTDSS1, RNF20, ADAMTSL5, PIANP, ARL8B, NUP58, ZNF772, TTC1, TXNDC2, SDF2L1, PCDH1, SMC6, DIPK1B, UCHL3, TBC1D24, OR10AD1, RHOU,
ASTE1, SMAD3, IFNA13, RGS7, GDF6, MRPL42, NPVF, TTR, TPRN, BMP7, EHMT1, DCLK1, DDX19A, CCNJL, PRNP, ATP11C, RGN, CRELD1, VIPR2, DCUN1D4, GNPDA2, KCNAB1, GALM, ABCB9, IFNA7,
TEKT2, GNAO1, LOXHD1, ANKRD54, CHST4, ATP5PO, PDE8A, ASPH, GJC2, SST, TPRG1, GRIA1, RNF44, ENTREP3, CLECL1, TBC1D3F, ZNF134, HLX, PDZD11, CMC4, ISCU, AP5Z1, B4GALT5, F8A1, SIGLEC14

Set: brain
1: The portion of the vertebrate central nervous system that constitutes the organ of thought and neural coordination, includes all the higher nervous centers receiving stimuli from the sense organs and interpreting and correlating them to formulate the motor impulses, is made up of neurons and supporting and nutritive structures, is enclosed within the skull, and is continuous with the spinal cord through the foramen magnum. Also named encephalon. 2: A nervous center in invertebrates comparable in position and function to the vertebrate brain. (BRENDA Tissue and Enzyme Source Ontology, BTO_0000142)
